Organism: Homo sapiens
Source: Harmonizome dataset GO Molecular Function Annotations 2015
Set type: molecular function

Genes (15):
- CRHR1 (corticotropin releasing hormone receptor 1)
- F2R (coagulation factor II thrombin receptor)
- F2RL1 (F2R like trypsin receptor 1)
- HTR2A (5-hydroxytryptamine receptor 2A)
- HTR2B (5-hydroxytryptamine receptor 2B)
- IGF1R (insulin like growth factor 1 receptor)
- IGF2R (insulin like growth factor 2 receptor)
- LPAR1 (lysophosphatidic acid receptor 1)
- LPAR3 (lysophosphatidic acid receptor 3)
- OPRM1 (opioid receptor mu 1)
- RGS14 (regulator of G protein signaling 14)
- RGS19 (regulator of G protein signaling 19)
- RGS4 (regulator of G protein signaling 4)
- RIC8A (RIC8 guanine nucleotide exchange factor A)
- RIC8B (RIC8 guanine nucleotide exchange factor B)

Gene set: g-protein alpha-subunit binding
Interacting selectively and non-covalently with a G-protein alpha subunit. The alpha subunit binds a guanine nucleotide. (Gene Ontology, GO_0001965)
Link: http://amigo.geneontology.org/amigo/term/GO:0001965
